Phenotype: decreased punctate nuclear protein localization during cellular response to ionizing radiation
Species: Schizosaccharomyces pombe
Database: PomBase single-locus phenotype annotations
Description: A cell phenotype in which a protein that is normally localized to discrete regions in the nucleus, visible as foci or dots by microscopy, is abnormally localized such that fewer dots are observed than in normal (wild type) cells during a cellular response to ionizing radiation.
Identifier: FYPO:0003483
Synonyms: decreased punctate nuclear protein localisation during cellular response to ionising radiation; decreased punctate nuclear protein localization during cellular response to ionizing radiation during vegetative growth; decreased punctate nuclear protein localization during cellular response to IR; reduced punctate nuclear protein localization during cellular response to ionizing radiation
Parent terms: is a decreased punctate nuclear protein localization
Child terms with annotated genes: loss of punctate nuclear protein localization during cellular response to ionizing radiation (4)

Genes whose perturbation gives this phenotype (1):
- rad3 (ATR checkpoint kinase Rad3): rad3delta (deletion, microscopy) PMID:24806815

Further genes annotated to more specific terms (4):
rad4, crb2, mdb1, pdp1
